Organism: Homo sapiens
Source: Harmonizome dataset SynGO Synaptic Gene Annotations
Set type: biological term
Association: gene-biological terms associations from curated gene annotations
Measurement: association by literature curation

Genes (14):
- ABI1 (abl interactor 1)
- ANKS1B (ankyrin repeat and sterile alpha motif domain containing 1B)
- CAMK4 (calcium/calmodulin dependent protein kinase IV)
- CRTC1 (CREB regulated transcription coactivator 1)
- HTT (huntingtin)
- KPNA1 (karyopherin subunit alpha 1)
- KPNA2 (karyopherin subunit alpha 2)
- NRG1 (neuregulin 1)
- NSMF (NMDA receptor synaptonuclear signaling and neuronal migration factor)
- PRR7 (proline rich 7, synaptic)
- RELA (RELA proto-oncogene, NF-kB subunit)
- RNF10 (ring finger protein 10)
- S100G (S100 calcium binding protein G)
- STAT3 (signal transducer and activator of transcription 3)

Gene set: postsynapse to nucleus signaling pathway
